hereditary spastic paraplegia 72A
Homo sapiens, Rat Genome Database disease ontology annotations

A hereditary spastic paraplegia that has material basis in a heterozygous mutation in the REEP2 gene on chromosome 5q31.2.

Identifier: DOID:0110817
Synonyms: autosomal dominant spastic paraplegia type 72; hereditary spastic paraplegia 72; spastic paraplegia 72, autosomal dominant; SPG72
Parent terms: is a autosomal dominant disease; is a hereditary spastic paraplegia
Evidence codes: IAGP association of genotype and phenotype

Genes annotated directly (1):
- REEP2 (receptor accessory protein 2): IAGP from ClinVar; IAGP from OMIM; IAGP from ClinVar PMID:17576681; 3 more
